Organism: Homo sapiens
Source: Enrichr library HuBMAP ASCTplusB augmented 2022
Set type: marker genes of a cell type
Resource: https://hubmapconsortium.github.io/ccf-asct-reporter/

Genes (102):
A4GALT, ADIRF, AGRN, AHCYL1, AHNAK, B2M, B3GNT9, BAG3, BMP6, C1R, CAPG, CAV1, CAVIN1, CAVIN3, CBR1, CBR3, CCDC74B, CCN2, CD59, CD9, CILP2, COMT, COPZ2, CSF1, CSRP1,
CTSO, CYSTM1, DHRS3, DSTN, EFEMP1, EFEMP2, EHD2, EPAS1, F3, FBXW9, FOXC1, GADD45B, GBP1, GNG11, GPR153, HADHB, HEG1, HLA-B, HLA-C, HLA-E, HTRA1, ID3, IFI6, IFITM1, IFITM3,
IGFBP6, IGFBP7, IL1R1, KREMEN2, LAYN, LGALS1, LGALS3, LHFPL6, LPAR2, MMP15, MSRB3, MT1E, MT2A, MYL9, NBL1, PARVA, PDGFRB, PEAR1, PINK1, PLEKHO2, PLPP1, PLS3, PLSCR4, PMP22, PON2,
PSMB8, RAB31, RAC3, RHOC, ROM1, RRAS, S100A10, S100A13, S100A16, S100A6, SCARF2, SDC4, SERPINB6, SMIM10, SMPD1, SPARC, SPATA2L, STOM, TGFBR2, TJP2, TM4SF1, TRIM47, VAMP5, WFS1, WLS,
WWTR1, ZCCHC24

Gene list: Inh L2 PAX6 FREM2 - Brain
